Organism: Homo sapiens
Source: Harmonizome dataset HMDB Metabolites of Enzymes
Set type: metabolite
Association: protein-metabolite associations by manual literature curation
Measurement: association by literature curation

Genes (120):
AGK, AKAP13, ARAF, ARHGAP29, ARHGAP45, ARHGEF2, ARHGEF28, AWAT1, AWAT2, BRAF, CDC42BPA, CDC42BPB, CDC42BPG, CDIPT, CDS1, CDS2, CEL, CHN1, CHN2, CHPT1, CIT, DAGLA, DAGLB, DEF8, DGAT1,
DGAT2, DGAT2L6, DGKA, DGKB, DGKD, DGKE, DGKG, DGKH, DGKI, DGKK, DGKQ, DGKZ, GAL3ST1, GMIP, KSR1, KSR2, LIPC, LIPE, LIPF, LIPG, LPL, MOGAT1, MOGAT2, MOGAT3, MYO9A,
MYO9B, PCYT1A, PDZD8, PGS1, PITPNM1, PLCB1, PLCB2, PLCB3, PLCB4, PLCD1, PLCD3, PLCD4, PLCE1, PLCG1, PLCG2, PLCH1, PLCH2, PLCZ1, PLEKHM1, PLEKHM1P1, PLEKHM3, PLPP1, PLPP2, PLPP3, PNLIP,
PNLIPRP1, PNLIPRP2, PNLIPRP3, PNPLA2, PNPLA3, PNPLA4, PRKCA, PRKCB, PRKCD, PRKCE, PRKCG, PRKCH, PRKCI, PRKCQ, PRKCZ, PRKD1, PRKD2, PRKD3, RACGAP1, RAF1, RAPGEF2, RASGRP1, RASGRP2, RASGRP3, RASGRP4,
RASSF1, RASSF5, ROCK1, ROCK2, SGMS1, SGMS2, SNTG1, STAC, STAC2, STAC3, TNS2, TRPC3, TRPC6, TRPC7, UNC13A, UNC13B, UNC13C, VAV1, VAV2, VAV3

Set: DG(20:5(5Z,8Z,11Z,14Z,17Z)/20:1(11Z)/0:0)
Link: http://www.hmdb.ca/metabolites/HMDB07572
